ABplpaa
Caenorhabditis elegans, Alliance of Genome Resources curated wild-type expression

embryonic cell

Identifier: WBbt:0006643
Parent terms: is a embryonic cell

Genes expressed here (4):
- egl-18 (Putative transcription factor egl-18): (Nematoda Life Stage, in situ reporter) PMID:11532911
- elt-6 (Transcription factor elt-6): (Nematoda Life Stage, in situ reporter) PMID:11532911
- pes-1 (Forkhead box protein pes-1): (Nematoda Life Stage, in situ reporter) PMID:8162851
- ten-1 (EGF-like domain-containing protein;Teneurin-1;Tox-GHH domain-containing protein): (Nematoda Life Stage, in situ reporter) PMID:15936327
